# Charlevoix-Saguenay spastic ataxia

Organism: Danio rerio
Source: Alliance of Genome Resources disease annotations
Evidence codes: IEA electronic annotation; TAS traceable author statement

An autosomal recessive cerebellar ataxia that is characterized by early onset of cerebellar ataxia, pyramidal tract signs and peripheral neuropathy, has material basis in homozygous or compound heterozygous mutation in the gene encoding the sacsin protein on chromosome 13q12.

Associated genes (2):
- ankfy1 (ankyrin repeat and FYVE domain containing 1): implicated via orthology, IEA based on Ankfy1 (Mmu)
- sacs (sacsin molecular chaperone): implicated, TAS (irc1) PMID:34445111; TAS (irc1) PMID:39778749 | implicated via orthology, IEA based on SACS (Hsa), Sacs (Mmu)

Identifier: DOID:0050946
Synonyms: ARSACS; autosomal recessive spastic ataxia of Charlevoix-Saguenay; SACS; SACS-RELATED CONDITION; spastic ataxia 6, autosomal recessive; spastic ataxia, Charlevoix-Saguenay type
Parent terms: is a autosomal recessive cerebellar ataxia; is a spastic ataxia
